# C-acetyltransferase activity

Organism: Sus scrofa
Source: Gene Ontology annotations
Aspect: molecular function
Evidence codes: IEA electronic annotation

Catalysis of the transfer of an acetyl group to a carbon atom on the acceptor molecule.

Genes annotated directly (1):
- ACAT1 (acetyl-CoA acetyltransferase 1): enables, IEA

Further genes annotated to more specific terms (6):
- ACAA1 (acetyl-CoA acyltransferase 1)
- ACAA2 (acetyl-CoA acyltransferase 2)
- ACAT2 (acetyl-CoA acetyltransferase 2)
- GCAT (glycine C-acetyltransferase)
- HADHB (hydroxyacyl-CoA dehydrogenase trifunctional multienzyme complex subunit beta)
- P14610

Identifier: GO:0016453
Parent terms: is a acetyltransferase activity
Child terms with annotated genes: acetyl-CoA C-acetyltransferase activity (6); glycine C-acetyltransferase activity (1)
